GO term: protein autoubiquitination
Species: Aspergillus nidulans FGSC A4
Database: Gene Ontology annotations
Description: The ubiquitination by a protein of one or more of its own amino acid residues, or residues on an identical protein. Ubiquitination occurs on the lysine residue by formation of an isopeptide crosslink.
Identifier: GO:0051865
Synonyms: protein auto-ubiquitination; protein auto-ubiquitinylation; protein autoubiquitinylation; protein self-ubiquitination; protein self-ubiquitinylation
Parent terms: is a protein ubiquitination
Aspect: biological process
Evidence codes: IBA biological aspect of ancestor; IEA electronic annotation

Genes annotated directly (2):
- ANIA_00226 (putative ubiquitin conjugating enzyme (UbcC)): involved in, IEA
- ANIA_02961 (HECT-type E3 ubiquitin transferase): involved in, IBA
